# KDM5B (lysine demethylase 5B) (part 3 of 8)

Organism: Homo sapiens
Source: GTRD 20.06
Method: at least one ChIP-seq meta-cluster of the factor in the promoter, -1000 to +100 bp from the transcription start site

Bound genes, continued:
ENSG00000177173, ENSG00000177337, ENSG00000177418, ENSG00000177738, ENSG00000177803, ENSG00000177822, ENSG00000178596, ENSG00000178636, ENSG00000178734, ENSG00000178882, ENSG00000179082, ENSG00000179101, ENSG00000179342, ENSG00000180071, ENSG00000180385, ENSG00000180867, ENSG00000181135, ENSG00000181222, ENSG00000182057, ENSG00000182257, ENSG00000182621, ENSG00000182814, ENSG00000182912, ENSG00000183148, ENSG00000183308,
ENSG00000183514, ENSG00000183586, ENSG00000183674, ENSG00000183929, ENSG00000184012, ENSG00000184220, ENSG00000184414, ENSG00000185168, ENSG00000186152, ENSG00000186184, ENSG00000186301, ENSG00000186369, ENSG00000186448, ENSG00000186493, ENSG00000186854, ENSG00000187172, ENSG00000188002, ENSG00000188086, ENSG00000188185, ENSG00000188223, ENSG00000188280, ENSG00000188365, ENSG00000188459, ENSG00000188850, ENSG00000196096,
ENSG00000196295, ENSG00000196605, ENSG00000196741, ENSG00000196826, ENSG00000196951, ENSG00000197099, ENSG00000197182, ENSG00000197536, ENSG00000197912, ENSG00000197943, ENSG00000198106, ENSG00000198211, ENSG00000198454, ENSG00000198526, ENSG00000198948, ENSG00000199691, ENSG00000199906, ENSG00000199927, ENSG00000200084, ENSG00000202360, ENSG00000203321, ENSG00000203414, ENSG00000203441, ENSG00000203497, ENSG00000203546,
ENSG00000203706, ENSG00000203709, ENSG00000203761, ENSG00000203804, ENSG00000204011, ENSG00000204055, ENSG00000204060, ENSG00000204121, ENSG00000204352, ENSG00000204434, ENSG00000204529, ENSG00000204584, ENSG00000204685, ENSG00000204709, ENSG00000204791, ENSG00000204860, ENSG00000205361, ENSG00000205464, ENSG00000205534, ENSG00000205622, ENSG00000205716, ENSG00000205794, ENSG00000206120, ENSG00000206145, ENSG00000206417,
ENSG00000206549, ENSG00000206828, ENSG00000212127, ENSG00000212978, ENSG00000213018, ENSG00000213160, ENSG00000213197, ENSG00000213201, ENSG00000213228, ENSG00000213250, ENSG00000213262, ENSG00000213297, ENSG00000213434, ENSG00000213443, ENSG00000213560, ENSG00000213569, ENSG00000213579, ENSG00000213612, ENSG00000213697, ENSG00000213707, ENSG00000213724, ENSG00000213888, ENSG00000213904, ENSG00000213959, ENSG00000213999,
ENSG00000214077, ENSG00000214106, ENSG00000214145, ENSG00000214189, ENSG00000214222, ENSG00000214265, ENSG00000214289, ENSG00000214347, ENSG00000214369, ENSG00000214433, ENSG00000214439, ENSG00000214546, ENSG00000214559, ENSG00000214646, ENSG00000214743, ENSG00000214788, ENSG00000214796, ENSG00000214826, ENSG00000214867, ENSG00000214900, ENSG00000214999, ENSG00000215023, ENSG00000215067, ENSG00000215086, ENSG00000215105,
ENSG00000215110, ENSG00000215146, ENSG00000215154, ENSG00000215156, ENSG00000215158, ENSG00000215177, ENSG00000215237, ENSG00000215296, ENSG00000215440, ENSG00000215447, ENSG00000215452, ENSG00000215464, ENSG00000215493, ENSG00000215790, ENSG00000215802, ENSG00000215838, ENSG00000215878, ENSG00000215905, ENSG00000216307, ENSG00000216331, ENSG00000216519, ENSG00000216523, ENSG00000216621, ENSG00000216775, ENSG00000217314,
ENSG00000217643, ENSG00000217801, ENSG00000217805, ENSG00000218175, ENSG00000218350, ENSG00000218586, ENSG00000218749, ENSG00000218803, ENSG00000218890, ENSG00000219027, ENSG00000219274, ENSG00000219681, ENSG00000219993, ENSG00000220347, ENSG00000220412, ENSG00000220483, ENSG00000220583, ENSG00000220666, ENSG00000220734, ENSG00000220804, ENSG00000221990, ENSG00000223299, ENSG00000223349, ENSG00000223398, ENSG00000223419,
ENSG00000223436, ENSG00000223458, ENSG00000223473, ENSG00000223475, ENSG00000223478, ENSG00000223485, ENSG00000223503, ENSG00000223508, ENSG00000223509, ENSG00000223546, ENSG00000223559, ENSG00000223635, ENSG00000223653, ENSG00000223725, ENSG00000223734, ENSG00000223745, ENSG00000223768, ENSG00000223791, ENSG00000223797, ENSG00000223799, ENSG00000223803, ENSG00000223804, ENSG00000223935, ENSG00000223962, ENSG00000224032,
ENSG00000224043, ENSG00000224063, ENSG00000224066, ENSG00000224086, ENSG00000224110, ENSG00000224128, ENSG00000224157, ENSG00000224162, ENSG00000224167, ENSG00000224195, ENSG00000224220, ENSG00000224260, ENSG00000224263, ENSG00000224311, ENSG00000224321, ENSG00000224337, ENSG00000224358, ENSG00000224361, ENSG00000224366, ENSG00000224418, ENSG00000224430, ENSG00000224441, ENSG00000224465, ENSG00000224467, ENSG00000224505,
ENSG00000224535, ENSG00000224543, ENSG00000224579, ENSG00000224614, ENSG00000224616, ENSG00000224620, ENSG00000224647, ENSG00000224680, ENSG00000224727, ENSG00000224758, ENSG00000224761, ENSG00000224786, ENSG00000224807, ENSG00000224829, ENSG00000224886, ENSG00000224896, ENSG00000224897, ENSG00000224908, ENSG00000224988, ENSG00000225026, ENSG00000225039, ENSG00000225046, ENSG00000225138, ENSG00000225142, ENSG00000225173,
ENSG00000225183, ENSG00000225205, ENSG00000225216, ENSG00000225264, ENSG00000225293, ENSG00000225302, ENSG00000225336, ENSG00000225398, ENSG00000225407, ENSG00000225442, ENSG00000225446, ENSG00000225447, ENSG00000225506, ENSG00000225510, ENSG00000225511, ENSG00000225513, ENSG00000225521, ENSG00000225558, ENSG00000225574, ENSG00000225585, ENSG00000225639, ENSG00000225642, ENSG00000225675, ENSG00000225727, ENSG00000225741,
ENSG00000225742, ENSG00000225746, ENSG00000225774, ENSG00000225779, ENSG00000225806, ENSG00000225807, ENSG00000225811, ENSG00000225813, ENSG00000225850, ENSG00000225857, ENSG00000225871, ENSG00000225880, ENSG00000225914, ENSG00000225938, ENSG00000225969, ENSG00000225975, ENSG00000225979, ENSG00000225981, ENSG00000226040, ENSG00000226043, ENSG00000226048, ENSG00000226054, ENSG00000226074, ENSG00000226148, ENSG00000226200,
ENSG00000226212, ENSG00000226239, ENSG00000226314, ENSG00000226330, ENSG00000226355, ENSG00000226386, ENSG00000226419, ENSG00000226420, ENSG00000226427, ENSG00000226435, ENSG00000226445, ENSG00000226465, ENSG00000226472, ENSG00000226477, ENSG00000226510, ENSG00000226553, ENSG00000226604, ENSG00000226644, ENSG00000226659, ENSG00000226683, ENSG00000226747, ENSG00000226756, ENSG00000226767, ENSG00000226803, ENSG00000226819,
ENSG00000226840, ENSG00000226853, ENSG00000226856, ENSG00000226859, ENSG00000226864, ENSG00000226900, ENSG00000226912, ENSG00000226933, ENSG00000226942, ENSG00000226944, ENSG00000226945, ENSG00000226954, ENSG00000226964, ENSG00000226965, ENSG00000226968, ENSG00000226972, ENSG00000227008, ENSG00000227014, ENSG00000227018, ENSG00000227036, ENSG00000227038, ENSG00000227080, ENSG00000227110, ENSG00000227141, ENSG00000227175,
ENSG00000227195, ENSG00000227205, ENSG00000227245, ENSG00000227262, ENSG00000227295, ENSG00000227313, ENSG00000227376, ENSG00000227398, ENSG00000227432, ENSG00000227438, ENSG00000227482, ENSG00000227486, ENSG00000227492, ENSG00000227508, ENSG00000227532, ENSG00000227540, ENSG00000227543, ENSG00000227589, ENSG00000227634, ENSG00000227671, ENSG00000227702, ENSG00000227755, ENSG00000227766, ENSG00000227775, ENSG00000227790,
ENSG00000227799, ENSG00000227803, ENSG00000227838, ENSG00000227854, ENSG00000227910, ENSG00000227946, ENSG00000227953, ENSG00000227959, ENSG00000228015, ENSG00000228043, ENSG00000228044, ENSG00000228065, ENSG00000228095, ENSG00000228098, ENSG00000228144, ENSG00000228175, ENSG00000228201, ENSG00000228234, ENSG00000228242, ENSG00000228252, ENSG00000228265, ENSG00000228274, ENSG00000228283, ENSG00000228288, ENSG00000228293,
ENSG00000228312, ENSG00000228322, ENSG00000228323, ENSG00000228327, ENSG00000228340, ENSG00000228350, ENSG00000228360, ENSG00000228393, ENSG00000228404, ENSG00000228420, ENSG00000228432, ENSG00000228450, ENSG00000228453, ENSG00000228477, ENSG00000228481, ENSG00000228485, ENSG00000228510, ENSG00000228512, ENSG00000228532, ENSG00000228548, ENSG00000228616, ENSG00000228624, ENSG00000228667, ENSG00000228702, ENSG00000228709,
ENSG00000228737, ENSG00000228750, ENSG00000228757, ENSG00000228782, ENSG00000228791, ENSG00000228801, ENSG00000228816, ENSG00000228829, ENSG00000228839, ENSG00000228903, ENSG00000228917, ENSG00000228918, ENSG00000228933, ENSG00000228953, ENSG00000228956, ENSG00000228960, ENSG00000228998, ENSG00000229010, ENSG00000229048, ENSG00000229068, ENSG00000229140, ENSG00000229167, ENSG00000229204, ENSG00000229207, ENSG00000229237,
ENSG00000229273, ENSG00000229276, ENSG00000229291, ENSG00000229299, ENSG00000229334, ENSG00000229336, ENSG00000229358, ENSG00000229365, ENSG00000229386, ENSG00000229388, ENSG00000229401, ENSG00000229407, ENSG00000229473, ENSG00000229498, ENSG00000229539, ENSG00000229559, ENSG00000229582, ENSG00000229609, ENSG00000229666, ENSG00000229694, ENSG00000229704, ENSG00000229751, ENSG00000229766, ENSG00000229782, ENSG00000229862,
ENSG00000229917, ENSG00000229922, ENSG00000229931, ENSG00000229944, ENSG00000229947, ENSG00000229970, ENSG00000229988, ENSG00000230021, ENSG00000230061, ENSG00000230084, ENSG00000230091, ENSG00000230098, ENSG00000230104, ENSG00000230124, ENSG00000230157, ENSG00000230165, ENSG00000230185, ENSG00000230204, ENSG00000230216, ENSG00000230258, ENSG00000230287, ENSG00000230310, ENSG00000230313, ENSG00000230337, ENSG00000230385,
ENSG00000230400, ENSG00000230415, ENSG00000230428, ENSG00000230438, ENSG00000230485, ENSG00000230500, ENSG00000230515, ENSG00000230530, ENSG00000230555, ENSG00000230618, ENSG00000230630, ENSG00000230641, ENSG00000230658, ENSG00000230690, ENSG00000230695, ENSG00000230731, ENSG00000230796, ENSG00000230832, ENSG00000230866, ENSG00000230910, ENSG00000230914, ENSG00000230955, ENSG00000230992, ENSG00000231031, ENSG00000231154,
ENSG00000231160, ENSG00000231170, ENSG00000231187, ENSG00000231188, ENSG00000231207, ENSG00000231208, ENSG00000231210, ENSG00000231231, ENSG00000231240, ENSG00000231294, ENSG00000231304, ENSG00000231397, ENSG00000231441, ENSG00000231468, ENSG00000231471, ENSG00000231534, ENSG00000231547, ENSG00000231566, ENSG00000231584, ENSG00000231585, ENSG00000231588, ENSG00000231622, ENSG00000231643, ENSG00000231654, ENSG00000231703,
ENSG00000231711, ENSG00000231770, ENSG00000231793, ENSG00000231802, ENSG00000231840, ENSG00000231856, ENSG00000231881, ENSG00000231909, ENSG00000231916, ENSG00000231920, ENSG00000231991, ENSG00000232022, ENSG00000232046, ENSG00000232063, ENSG00000232065, ENSG00000232098, ENSG00000232104, ENSG00000232185, ENSG00000232202, ENSG00000232220, ENSG00000232260, ENSG00000232273, ENSG00000232298, ENSG00000232314, ENSG00000232352,
ENSG00000232354, ENSG00000232380, ENSG00000232412, ENSG00000232445, ENSG00000232480, ENSG00000232504, ENSG00000232553, ENSG00000232559, ENSG00000232599, ENSG00000232603, ENSG00000232624, ENSG00000232702, ENSG00000232722, ENSG00000232725, ENSG00000232728, ENSG00000232756, ENSG00000232783, ENSG00000232788, ENSG00000232807, ENSG00000232849, ENSG00000232874, ENSG00000232903, ENSG00000232909, ENSG00000232912, ENSG00000232947,
ENSG00000232950, ENSG00000232983, ENSG00000232999, ENSG00000233008, ENSG00000233021, ENSG00000233058, ENSG00000233108, ENSG00000233124, ENSG00000233170, ENSG00000233203, ENSG00000233225, ENSG00000233246, ENSG00000233247, ENSG00000233255, ENSG00000233268, ENSG00000233270, ENSG00000233275, ENSG00000233304, ENSG00000233328, ENSG00000233347, ENSG00000233352, ENSG00000233366, ENSG00000233396, ENSG00000233483, ENSG00000233487,
ENSG00000233509, ENSG00000233529, ENSG00000233547, ENSG00000233613, ENSG00000233639, ENSG00000233643, ENSG00000233672, ENSG00000233695, ENSG00000233720, ENSG00000233723, ENSG00000233766, ENSG00000233792, ENSG00000233797, ENSG00000233806, ENSG00000233820, ENSG00000233825, ENSG00000233827, ENSG00000233836, ENSG00000233854, ENSG00000233871, ENSG00000233902, ENSG00000233937, ENSG00000233951, ENSG00000233975, ENSG00000233996,
ENSG00000234008, ENSG00000234026, ENSG00000234062, ENSG00000234076, ENSG00000234142, ENSG00000234233, ENSG00000234261, ENSG00000234279, ENSG00000234323, ENSG00000234336, ENSG00000234337, ENSG00000234350, ENSG00000234352, ENSG00000234355, ENSG00000234393, ENSG00000234494, ENSG00000234509, ENSG00000234535, ENSG00000234556, ENSG00000234565, ENSG00000234571, ENSG00000234590, ENSG00000234636, ENSG00000234678, ENSG00000234685,
ENSG00000234688, ENSG00000234690, ENSG00000234692, ENSG00000234695, ENSG00000234699, ENSG00000234709, ENSG00000234775, ENSG00000234800, ENSG00000234816, ENSG00000234832, ENSG00000234928, ENSG00000235013, ENSG00000235021, ENSG00000235035, ENSG00000235042, ENSG00000235058, ENSG00000235084, ENSG00000235090, ENSG00000235151, ENSG00000235159, ENSG00000235189, ENSG00000235214, ENSG00000235237, ENSG00000235280, ENSG00000235338,
ENSG00000235354, ENSG00000235357, ENSG00000235361, ENSG00000235371, ENSG00000235415, ENSG00000235489, ENSG00000235497, ENSG00000235501, ENSG00000235513, ENSG00000235549, ENSG00000235586, ENSG00000235645, ENSG00000235685, ENSG00000235734, ENSG00000235748, ENSG00000235763, ENSG00000235790, ENSG00000235861, ENSG00000235901, ENSG00000235910, ENSG00000235911, ENSG00000235924, ENSG00000235943, ENSG00000235944, ENSG00000235945,
ENSG00000236008, ENSG00000236021, ENSG00000236090, ENSG00000236094, ENSG00000236153, ENSG00000236200, ENSG00000236208, ENSG00000236255, ENSG00000236269, ENSG00000236307, ENSG00000236318, ENSG00000236333, ENSG00000236352, ENSG00000236409, ENSG00000236480, ENSG00000236514, ENSG00000236519, ENSG00000236527, ENSG00000236533, ENSG00000236540, ENSG00000236591, ENSG00000236617, ENSG00000236643, ENSG00000236658, ENSG00000236677,
ENSG00000236703, ENSG00000236751, ENSG00000236773, ENSG00000236797, ENSG00000236816, ENSG00000236869, ENSG00000237004, ENSG00000237008, ENSG00000237021, ENSG00000237042, ENSG00000237054, ENSG00000237073, ENSG00000237092, ENSG00000237126, ENSG00000237138, ENSG00000237154, ENSG00000237166, ENSG00000237174, ENSG00000237193, ENSG00000237194, ENSG00000237206, ENSG00000237264, ENSG00000237265, ENSG00000237268, ENSG00000237276,
ENSG00000237298, ENSG00000237301, ENSG00000237352, ENSG00000237436, ENSG00000237438, ENSG00000237499, ENSG00000237517, ENSG00000237557, ENSG00000237580, ENSG00000237586, ENSG00000237637, ENSG00000237643, ENSG00000237653, ENSG00000237661, ENSG00000237716, ENSG00000237753, ENSG00000237775, ENSG00000237782, ENSG00000237786, ENSG00000237833, ENSG00000237854, ENSG00000237861, ENSG00000237863, ENSG00000237879, ENSG00000237929,
ENSG00000237945, ENSG00000237978, ENSG00000237980, ENSG00000238045, ENSG00000238058, ENSG00000238066, ENSG00000238085, ENSG00000238123, ENSG00000238141, ENSG00000238164, ENSG00000238166, ENSG00000238221, ENSG00000238266, ENSG00000238279, ENSG00000238286, ENSG00000238287, ENSG00000238290, ENSG00000239332, ENSG00000239443, ENSG00000239445, ENSG00000239523, ENSG00000239539, ENSG00000239569, ENSG00000239641, ENSG00000239828,
ENSG00000239899, ENSG00000239911, ENSG00000239926, ENSG00000239944, ENSG00000239969, ENSG00000239985, ENSG00000240006, ENSG00000240050, ENSG00000240063, ENSG00000240163, ENSG00000240429, ENSG00000240524, ENSG00000240790, ENSG00000240875, ENSG00000240935, ENSG00000241143, ENSG00000241146, ENSG00000241318, ENSG00000241397, ENSG00000241572, ENSG00000241621, ENSG00000241673, ENSG00000241690, ENSG00000241907, ENSG00000241990,
ENSG00000242073, ENSG00000242136, ENSG00000242162, ENSG00000242195, ENSG00000242242, ENSG00000242337, ENSG00000242411, ENSG00000242440, ENSG00000242531, ENSG00000242735, ENSG00000242756, ENSG00000242759, ENSG00000242771, ENSG00000242797, ENSG00000242814, ENSG00000243022, ENSG00000243024, ENSG00000243243, ENSG00000243276, ENSG00000243300, ENSG00000243347, ENSG00000243479, ENSG00000243491, ENSG00000243501, ENSG00000243583,
ENSG00000243659, ENSG00000243680, ENSG00000243686, ENSG00000243766, ENSG00000243915, ENSG00000243993, ENSG00000244036, ENSG00000244086, ENSG00000244153, ENSG00000244198, ENSG00000244239, ENSG00000244286, ENSG00000244300, ENSG00000244310, ENSG00000244479, ENSG00000244513, ENSG00000244541, ENSG00000244560, ENSG00000244561, ENSG00000244573, ENSG00000244619, ENSG00000244627, ENSG00000244668, ENSG00000244720, ENSG00000244879,
ENSG00000245059, ENSG00000245112, ENSG00000245156, ENSG00000245281, ENSG00000245322, ENSG00000245330, ENSG00000245385, ENSG00000245468, ENSG00000245526, ENSG00000245552, ENSG00000245662, ENSG00000245694, ENSG00000245750, ENSG00000245768, ENSG00000245904, ENSG00000245910, ENSG00000245958, ENSG00000246095, ENSG00000246250, ENSG00000246263, ENSG00000246323, ENSG00000246334, ENSG00000246560, ENSG00000246596, ENSG00000246877,
ENSG00000246889, ENSG00000246982, ENSG00000247199, ENSG00000247317, ENSG00000247324, ENSG00000247373, ENSG00000247570, ENSG00000247699, ENSG00000247735, ENSG00000248050, ENSG00000248092, ENSG00000248101, ENSG00000248118, ENSG00000248121, ENSG00000248161, ENSG00000248235, ENSG00000248275, ENSG00000248278, ENSG00000248288, ENSG00000248290, ENSG00000248293, ENSG00000248334, ENSG00000248337, ENSG00000248503, ENSG00000248587,
ENSG00000248652, ENSG00000248727, ENSG00000248740, ENSG00000248794, ENSG00000248821, ENSG00000248846, ENSG00000248861, ENSG00000248884, ENSG00000248903, ENSG00000248925, ENSG00000248926, ENSG00000248942, ENSG00000248993, ENSG00000248996, ENSG00000249069, ENSG00000249085, ENSG00000249116, ENSG00000249129, ENSG00000249141, ENSG00000249189, ENSG00000249209, ENSG00000249212, ENSG00000249216, ENSG00000249240, ENSG00000249249,
ENSG00000249266, ENSG00000249307, ENSG00000249330, ENSG00000249333, ENSG00000249345, ENSG00000249406, ENSG00000249421, ENSG00000249494, ENSG00000249540, ENSG00000249572, ENSG00000249599, ENSG00000249650, ENSG00000249673, ENSG00000249679, ENSG00000249738, ENSG00000249740, ENSG00000249741, ENSG00000249755, ENSG00000249773, ENSG00000249798, ENSG00000249808, ENSG00000249834, ENSG00000249846, ENSG00000249898, ENSG00000249956,
ENSG00000249967, ENSG00000249996, ENSG00000250030, ENSG00000250061, ENSG00000250115, ENSG00000250140, ENSG00000250145, ENSG00000250159, ENSG00000250174, ENSG00000250195, ENSG00000250222, ENSG00000250247, ENSG00000250264, ENSG00000250282, ENSG00000250299, ENSG00000250329, ENSG00000250339, ENSG00000250343, ENSG00000250347, ENSG00000250349, ENSG00000250362, ENSG00000250385, ENSG00000250411, ENSG00000250508, ENSG00000250519,
ENSG00000250522, ENSG00000250529, ENSG00000250535, ENSG00000250600, ENSG00000250622, ENSG00000250629, ENSG00000250634, ENSG00000250644, ENSG00000250666, ENSG00000250692, ENSG00000250705, ENSG00000250762, ENSG00000250770, ENSG00000250853, ENSG00000250860, ENSG00000250910, ENSG00000250914, ENSG00000250929, ENSG00000250938, ENSG00000250961, ENSG00000251003, ENSG00000251015, ENSG00000251026, ENSG00000251066, ENSG00000251079,
ENSG00000251131, ENSG00000251151, ENSG00000251161, ENSG00000251162, ENSG00000251204, ENSG00000251273, ENSG00000251279, ENSG00000251298, ENSG00000251357, ENSG00000251396, ENSG00000251405, ENSG00000251418, ENSG00000251445, ENSG00000251450, ENSG00000251461, ENSG00000251508, ENSG00000251513, ENSG00000251516, ENSG00000251521, ENSG00000251535, ENSG00000251537, ENSG00000251550, ENSG00000251569, ENSG00000251583, ENSG00000251604,
ENSG00000251670, ENSG00000251680, ENSG00000252139, ENSG00000252211, ENSG00000252787, ENSG00000252839, ENSG00000253013, ENSG00000253102, ENSG00000253111, ENSG00000253125, ENSG00000253133, ENSG00000253172, ENSG00000253213, ENSG00000253226, ENSG00000253233, ENSG00000253234, ENSG00000253258, ENSG00000253266, ENSG00000253290, ENSG00000253320, ENSG00000253329, ENSG00000253330, ENSG00000253338, ENSG00000253348, ENSG00000253379,
ENSG00000253390, ENSG00000253394, ENSG00000253395, ENSG00000253396, ENSG00000253445, ENSG00000253455, ENSG00000253477, ENSG00000253480, ENSG00000253535, ENSG00000253549, ENSG00000253552, ENSG00000253553, ENSG00000253582, ENSG00000253603, ENSG00000253618, ENSG00000253631, ENSG00000253633, ENSG00000253653, ENSG00000253660, ENSG00000253669, ENSG00000253677, ENSG00000253688, ENSG00000253695, ENSG00000253697, ENSG00000253702,
ENSG00000253720, ENSG00000253799, ENSG00000253821, ENSG00000253853, ENSG00000253865, ENSG00000253882, ENSG00000253887, ENSG00000253893, ENSG00000253894, ENSG00000253917, ENSG00000253959, ENSG00000253963, ENSG00000253966, ENSG00000253981, ENSG00000254010, ENSG00000254027, ENSG00000254042, ENSG00000254067, ENSG00000254114, ENSG00000254140, ENSG00000254151, ENSG00000254255, ENSG00000254271, ENSG00000254275, ENSG00000254279,
ENSG00000254286, ENSG00000254308, ENSG00000254314, ENSG00000254333, ENSG00000254363, ENSG00000254427, ENSG00000254456, ENSG00000254481, ENSG00000254483, ENSG00000254518, ENSG00000254527, ENSG00000254552, ENSG00000254553, ENSG00000254554, ENSG00000254562, ENSG00000254610, ENSG00000254635, ENSG00000254670, ENSG00000254678, ENSG00000254699, ENSG00000254727, ENSG00000254732, ENSG00000254733, ENSG00000254762, ENSG00000254779,
ENSG00000254791, ENSG00000254812, ENSG00000254829, ENSG00000254842, ENSG00000254854, ENSG00000254860, ENSG00000254887, ENSG00000254892, ENSG00000254893, ENSG00000254929, ENSG00000254966, ENSG00000254973, ENSG00000254974, ENSG00000254979, ENSG00000255045, ENSG00000255050, ENSG00000255054, ENSG00000255073, ENSG00000255074, ENSG00000255088, ENSG00000255091, ENSG00000255093, ENSG00000255104, ENSG00000255121, ENSG00000255136,
ENSG00000255139, ENSG00000255145, ENSG00000255159, ENSG00000255182, ENSG00000255193, ENSG00000255198, ENSG00000255213, ENSG00000255226, ENSG00000255234, ENSG00000255236, ENSG00000255254, ENSG00000255257, ENSG00000255267, ENSG00000255270, ENSG00000255292, ENSG00000255326, ENSG00000255330, ENSG00000255339, ENSG00000255358, ENSG00000255365, ENSG00000255427, ENSG00000255432, ENSG00000255439, ENSG00000255471, ENSG00000255507,
ENSG00000255508, ENSG00000255513, ENSG00000255517, ENSG00000255518, ENSG00000255533, ENSG00000255568, ENSG00000255585, ENSG00000255606, ENSG00000255663, ENSG00000255669, ENSG00000255672, ENSG00000255730, ENSG00000255790, ENSG00000255835, ENSG00000255864, ENSG00000255872, ENSG00000255900, ENSG00000255909, ENSG00000255921, ENSG00000255966, ENSG00000255968, ENSG00000255992, ENSG00000256007, ENSG00000256028, ENSG00000256030,
ENSG00000256035, ENSG00000256073, ENSG00000256100, ENSG00000256151, ENSG00000256155, ENSG00000256164, ENSG00000256167, ENSG00000256206, ENSG00000256248, ENSG00000256276, ENSG00000256377, ENSG00000256385, ENSG00000256407, ENSG00000256464, ENSG00000256500, ENSG00000256514, ENSG00000256566, ENSG00000256591, ENSG00000256594, ENSG00000256632, ENSG00000256646, ENSG00000256672, ENSG00000256742, ENSG00000256825, ENSG00000256826,
ENSG00000256861, ENSG00000256950, ENSG00000256966, ENSG00000256982, ENSG00000256987, ENSG00000257052, ENSG00000257065, ENSG00000257087, ENSG00000257129, ENSG00000257135, ENSG00000257155, ENSG00000257159, ENSG00000257193, ENSG00000257221, ENSG00000257252, ENSG00000257288, ENSG00000257302, ENSG00000257303, ENSG00000257327, ENSG00000257341, ENSG00000257345, ENSG00000257355, ENSG00000257379, ENSG00000257433, ENSG00000257476,
ENSG00000257488, ENSG00000257489, ENSG00000257512, ENSG00000257531, ENSG00000257545, ENSG00000257582, ENSG00000257622, ENSG00000257718, ENSG00000257767, ENSG00000257800, ENSG00000257803, ENSG00000257808, ENSG00000257818, ENSG00000257820, ENSG00000257830, ENSG00000257839, ENSG00000257897, ENSG00000257921, ENSG00000257953, ENSG00000258017, ENSG00000258033, ENSG00000258038, ENSG00000258072, ENSG00000258077, ENSG00000258082,
ENSG00000258101, ENSG00000258120, ENSG00000258125, ENSG00000258128, ENSG00000258186, ENSG00000258230, ENSG00000258244, ENSG00000258253, ENSG00000258256, ENSG00000258285, ENSG00000258290, ENSG00000258311, ENSG00000258325, ENSG00000258376, ENSG00000258384, ENSG00000258404, ENSG00000258411, ENSG00000258446, ENSG00000258457, ENSG00000258465, ENSG00000258469, ENSG00000258476, ENSG00000258529, ENSG00000258539, ENSG00000258566,
ENSG00000258568, ENSG00000258569, ENSG00000258591, ENSG00000258592, ENSG00000258595, ENSG00000258623, ENSG00000258633, ENSG00000258653, ENSG00000258655, ENSG00000258656, ENSG00000258657, ENSG00000258658, ENSG00000258665, ENSG00000258674, ENSG00000258675, ENSG00000258677, ENSG00000258691, ENSG00000258704, ENSG00000258728, ENSG00000258743, ENSG00000258748, ENSG00000258777, ENSG00000258790, ENSG00000258815, ENSG00000258851,
ENSG00000258881, ENSG00000258924, ENSG00000258957, ENSG00000258959, ENSG00000258971, ENSG00000258982, ENSG00000258989, ENSG00000258999, ENSG00000259003, ENSG00000259053, ENSG00000259054, ENSG00000259059, ENSG00000259060, ENSG00000259066, ENSG00000259068, ENSG00000259080, ENSG00000259088, ENSG00000259098, ENSG00000259115, ENSG00000259130, ENSG00000259132, ENSG00000259155, ENSG00000259162, ENSG00000259164, ENSG00000259171,
ENSG00000259215, ENSG00000259238, ENSG00000259239, ENSG00000259246, ENSG00000259251, ENSG00000259275, ENSG00000259285, ENSG00000259288, ENSG00000259316, ENSG00000259319, ENSG00000259337, ENSG00000259342, ENSG00000259347, ENSG00000259349, ENSG00000259350, ENSG00000259354, ENSG00000259357, ENSG00000259370, ENSG00000259372, ENSG00000259380, ENSG00000259389, ENSG00000259409, ENSG00000259416, ENSG00000259424, ENSG00000259425,
ENSG00000259441, ENSG00000259459, ENSG00000259461, ENSG00000259467, ENSG00000259474, ENSG00000259475, ENSG00000259496, ENSG00000259498, ENSG00000259522, ENSG00000259529, ENSG00000259531, ENSG00000259560, ENSG00000259564, ENSG00000259577, ENSG00000259580, ENSG00000259595, ENSG00000259642, ENSG00000259669, ENSG00000259676, ENSG00000259685, ENSG00000259686, ENSG00000259687, ENSG00000259700, ENSG00000259712, ENSG00000259717,
ENSG00000259753, ENSG00000259755, ENSG00000259784, ENSG00000259786, ENSG00000259788, ENSG00000259826, ENSG00000259827, ENSG00000259843, ENSG00000259867, ENSG00000259869, ENSG00000259943, ENSG00000259953, ENSG00000259970, ENSG00000259971, ENSG00000259984, ENSG00000260000, ENSG00000260007, ENSG00000260018, ENSG00000260031, ENSG00000260057, ENSG00000260081, ENSG00000260093, ENSG00000260101, ENSG00000260148, ENSG00000260156
